Organism: Homo sapiens
Source: Enrichr library Rummagene transcription factors
Set type: gene sets mined from supplementary tables of open-access papers
Resource: https://rummagene.com/

Genes (53):
- SETD7 (SET domain containing 7, histone lysine methyltransferase)
- CTAGE1 (cutaneous T cell lymphoma-associated antigen 1)
- STRN3 (striatin 3)
- MMP23B (matrix metallopeptidase 23B)
- DNAJC25 (DnaJ heat shock protein family (Hsp40) member C25)
- SLU7 (spliceosome associated SLU7)
- CDC50A (cell division cycle 50 P4-ATPase accessory subunit A)
- CTAGE15 (CTAGE family member 15)
- PJA2 (praja ring finger ubiquitin ligase 2)
- ZDHHC13 (zDHHC palmitoyltransferase 13)
- CYBRD1 (cytochrome b reductase 1)
- RPS6KB1 (ribosomal protein S6 kinase B1)
- BHLHE23 (basic helix-loop-helix family member e23)
- TIGD2 (tigger transposable element derived 2)
- CSNK1G3 (casein kinase 1 gamma 3)
- DNAJC25-GNG10 (DNAJC25-GNG10 readthrough)
- PCDHB16 (protocadherin beta 16)
- USP47 (ubiquitin specific peptidase 47)
- LRP12 (LDL receptor related protein 12)
- FAM199X (family with sequence similarity 199, X-linked)
- PPP2R2D (protein phosphatase 2 regulatory subunit Bdelta)
- CTAGE8 (CTAGE family member 8)
- NIPA1 (NIPA magnesium transporter 1)
- RAB18 (RAB18, member RAS oncogene family)
- MYL4 (myosin light chain 4)
- AASDHPPT (aminoadipate-semialdehyde dehydrogenase-phosphopantetheinyl transferase)
- DOCK9 (dedicator of cytokinesis 9)
- PLXNB3 (plexin B3)
- CTAGE9 (CTAGE family member 9)
- MGST2 (microsomal glutathione S-transferase 2)
- SPAG9 (sperm associated antigen 9)
- CTAGE6 (CTAGE family member 6)
- ATP2C1 (ATPase secretory pathway Ca2+ transporting 1)
- GTF2A1 (general transcription factor IIA subunit 1)
- MAP1B (microtubule associated protein 1B)
- DLD (dihydrolipoamide dehydrogenase)
- SREK1IP1 (SREK1 interacting protein 1)
- NFYB (nuclear transcription factor Y subunit beta)
- GCC2 (GRIP and coiled-coil domain containing 2)
- FKBP1B (FKBP prolyl isomerase 1B)
- TRMT11 (tRNA methyltransferase 11)
- DCUN1D1 (defective in cullin neddylation 1 domain containing 1)
- MIA2 (MIA SH3 domain ER export factor 2)
- SMAD9 (SMAD family member 9)
- SCYL2 (SCY1 like pseudokinase 2)
- REEP3 (receptor accessory protein 3)
- NUCB2 (nucleobindin 2)
- TGFBR1 (transforming growth factor beta receptor 1)
- OXR1 (oxidation resistance 1)
- AK3 (adenylate kinase 3)
- CHMP2B (charged multivesicular body protein 2B)
- CTAGE4 (CTAGE family member 4)
- SERINC2 (serine incorporator 2)

Set: PMC3702285-cddis2013211x6.pdf-21-ZNF439 ZNF439
Study: PMC3702285
